Organism: Sus scrofa
Source: miEAA, miRBase Chromosomes precursor

microRNAs (15):
- ssc-mir-9847-1
- ssc-mir-9862
- ssc-mir-375
- ssc-mir-7141
- ssc-mir-4334
- ssc-mir-10391
- ssc-mir-9791-2
- ssc-mir-149
- ssc-mir-9826
- ssc-mir-9844
- ssc-mir-9797
- ssc-mir-9847-2
- ssc-mir-9791-1
- ssc-mir-128-1
- ssc-mir-10b

microRNA set: Chromosome 15
